Organism: Homo sapiens
Source: MSigDB 2026.2.Hs, GO biological process

Members (9):
USP19, SFMBT1, FGF8, SIRT2, TGFB1, BMP4, SOX15, FGF3, TWIST1

Gene list: GOBP_NEGATIVE_REGULATION_OF_MUSCLE_ORGAN_DEVELOPMENT
negative regulation of muscle organ development
Exact source: GO:0048635
